WAY-310546
Homo sapiens, Probes & Drugs

Targets (9):
- IMPA1 (inositol monophosphatase 1): biochemical pActivity 6.9
- MAPT (microtubule associated protein tau): biochemical pActivity 4.55
- CASP7 (caspase 7): biochemical pActivity 4.6
- HSD17B10 (hydroxysteroid 17-beta dehydrogenase 10): biochemical pActivity 4.5
- HPGD (15-hydroxyprostaglandin dehydrogenase): biochemical pActivity 4.95
- KDM4E (lysine demethylase 4E): biochemical pActivity 4.5
- LEF: biochemical pActivity 4.9
- ALDH1A1 (aldehyde dehydrogenase 1 family member A1): biochemical pActivity 4.6
- CASP1 (caspase 1): biochemical pActivity 4.6
